tetrabenazine
Homo sapiens, DrugCentral

Targets (8):
- ADRA2A (adrenoceptor alpha 2A): pKi 6.018; gpcr
- SCN1A (sodium voltage-gated channel alpha subunit 1): pIC50 4.07; ion channel
- ADRA2C (adrenoceptor alpha 2C): pKi 5.886; gpcr
- SLC18A2 (solute carrier family 18 member A2): inhibitor; mechanism of action; pKi 7; transporter
- SCN2A (sodium voltage-gated channel alpha subunit 2): pIC50 4.07; ion channel
- SCN3A (sodium voltage-gated channel alpha subunit 3): pIC50 4.07; ion channel
- SLC18A1 (solute carrier family 18 member A1): inhibitor; pKi 4.7; transporter
- DRD2 (dopamine receptor D2): pKi 5.678; gpcr
